Kinase: LATS2 (large tumor suppressor kinase 2)
Species: Homo sapiens
Database: KEA3, GTEx.coexp library
Content: genes co-expressed with the kinase across GTEx samples

Co-expressed genes (300):
ABI3BP, ABRAXAS1, ACOT9, ACTN1, ACVR1, ADAMTS9-AS2, ADH5, AFAP1, AFG2A, AHCTF1, AIDA, AMOTL2, ANGPT1, ANGPTL1, ANKAR, ANO6, ANTXR1, AOC3, ARHGAP10, ARID5B, ARIH1, ARL13B, ARNT, ARSJ, ATL3,
ATP11C, AXL, BICC1, BMPR1A, BNIP2, BTBD7, CALCOCO2, CALD1, CALHM2, CALHM5, CALU, CAV1, CAV2, CAVIN1, CAVIN3, CCDC102A, CCDC107, CCDC50, CD151, CD99, CDC42EP3, CDC73, CDR2, CEP112, CEP57L1,
CFAP97, CHRAC1, CHST14, CHST3, CHSY3, CLIC4, CLMAT3, CLMP, CNTLN, COL4A1, COL4A2, COL4A2-AS1, COL5A2, COL8A1, COPZ2, CORO1C, CPED1, CRIM1, CRK, CRTAP, CRTC3, CSPG4, CTF1, CYB5R3, CYBRD1,
CYP20A1, CYTH3, DCUN1D3, DDR2, DDX50, DESI2, DIAPH2, DLC1, DNAJC13, DSE, EBF1, ECM2, EFEMP2, EHD2, ENAH, EOGT, EPS8, ERCC6L2, ESD, ESYT2, EVC, EVC2, EXT2, FAT4, FBLN5,
FBXL12, FBXL3, FBXL7, FERMT2, FGF7, FHIP2A, FILIP1L, FKBP7, FNDC3B, FOXL1, FSTL1, FTX, GINM1, GLG1, GLT8D2, GNB4, GPC6, HCFC2, HIPK3, HLX-AS1, HMGN4, HNRNPLL, HSPG2, HYCC1, IFT52,
IL6ST, IMMP2L, INPP4B, ITGB1, ITPRIPL2, JAK2, KANK2, KATNA1, KCTD10, KCTD9, KIF7, KIRREL1, KLF7, KLF9, KLHL20, LAMA4, LAMB2, LAMC1, LAMC1-AS1, LDLRAD2, LEPROT, LHFPL6, LIMS1, LINC01265, LINC01352,
LINC01376, LINC02202, LPP, LRRFIP1, LTBP1, LYRM4-AS1, MAP7D3, MARVELD1, MBNL1, MCAM, MCMBP, MINDY4, MIPOL1, MKLN1, MSC-AS1, MSRB3, MXRA8, MYADM, MYO1C, NBEAL1, NID1, OLFML2B, OPN1SW, OSMR, OSTM1,
PABPC5, PALM2AKAP2, PARD3B, PARVA, PBRM1, PCDHB2, PCDHB7, PDGFC, PDGFRB, PEAR1, PHC3, PHLDB2, PIBF1, PIK3CA, PITPNB, PKD2, PLSCR4, POGLUT3, POLK, PPIL4, PPP1R12A, PRIMPOL, PRKAA1, PRKD1, PRKD3,
PRKG1, PRR16, PRRX1, PRSS23, PRXL2C, PTPN12, PTPN14, PTPN21, PTPRG, PXDC1, PXDN, RAB23, RAB34, RAP1B, RASSF8, RBM27, RBM7, RBMS1, RBMS2, RBMS3, RBPMS, RECQL, REEP3, RHBDD1, RNF217,
ROCK1, ROCK2, ROR1, RRAS, RSU1, RTL8B, RYK, SAV1, SCAF8, SCARF2, SEC23A, SEPTIN10, SETBP1, SETD7, SH3D19, SH3RF3, SHOX2, SIRT1, SLAIN2, SLC12A4, SLC25A32, SLC4A7, SLIT3, SMARCE1, SMIM10,
SNTB2, SNX18, SNX7, SNX9, SOD3, SSR4P1, STAG1, STK3, STK38L, STX2, STXBP4, SYDE1, TAF5L, TBX18, TCF7L1, TEAD1, TEAD2, TGFBR2, TIMP2, TLN1, TMEM109, TMEM35B, TMEM43, TMTC1, TNS1,
TOR1AIP1, TTC28, TUSC1, TWSG1, UBA2, UBR1, UGGT2, UTRN, VASN, VCL, VGLL3, WDR1, WTIP, WWC2, WWC2-AS2, WWTR1, YAP1, YTHDF3, ZBTB16, ZBTB8A, ZEB1, ZFHX3, ZNF322, ZNF354C, ZNF639
